Organism: Homo sapiens
Source: ChEA3 tissue library, skin
Content: genes co-expressed with the factor in samples of this tissue

Co-expressed genes (300):
RP11-278L15.4, MICOS10P2, DUTP7, RP1-169K13.3, RP1-315G1.1, POLR3D, MTCO3P15, ZNF530, PUM3, RP4-630J13.1, ADIPOR1P2, ZNF283, CISD1P1, MTND4P25, ZNF724, AC011998.2, RPS6KC1, TMEM26, TFR2, SPDYE15, ZNF551, RPL21P23, HERC2P10, RPL7L1P4, KNOP1,
CTC-455F18.3, RNF4, SPECC1, MSANTD3, B3GALNT2, RP11-72B4.2, CTD-2062A1.2, RP11-71H17.1, RP11-6B19.3, RPL26P35, ZNF594, ST3GAL1P1, ZNF35, CATSPER1, RPL30P12, C5, RP11-316E14.2, CHCHD3, BRIP1, WRAP73, RP11-446P9.1, RP11-44N12.4, AEN, RP11-161H23.10, DZIP1,
SAP18P2, TMEM120B, ZNF788P, RP11-99A14.1, ADH1A, RAB29, RP11-586E1.1, AC092638.2, RP5-1041C10.3, SYS1, ZNF221, RP11-212D19.4, TSSC2, GPR26, HNRNPCP2, UROD, POLR3A, TSTD2, KLF17, RP3-423B22.5, DIPK1A, PCDHA9, RBM7, ZNF329, ASIC4,
RP11-12A20.4, CHEK1, RBM22P3, ESF1, RP11-126F18.2, RPSAP60, RP11-29O6.2, IMMP1LP1, TARS1, GS1-124K5.10, ZNF695, FBXW8, RP11-385J1.3, RP4-633I8.3, POMK, GCNT7, ATCAY, RAB26, RP11-33I11.3, ZNF444, ADSL, EXOSC2, GMPS, ZNF175, TET1P1,
PTCD3, BMS1P10, CTC-571O20.1, GTPBP4, TFB1M, RP11-65N13.6, ZNF8, ATP5PBP6, MYOZ3, SCO1, PRKAB1, NRBF2P5, DAQB-331I12.15, KCNV2, IARS2P1, WBP1LP8, BSNDP4, POLR2J2, TUBB1, IQCC, ZDHHC20P1, GJC1, CHEK2, CENPI, CTC-559E9.6,
MMP16, PCBP2P1, PCBP2P3, RP11-654E17.2, KRT18P6, POLQ, VIRMA, ZNF587, SPRED3, RBM48, NOS2P3, SPDYE4, RP11-136I14.3, RP11-252A24.2, NOM1, THOC5, RP11-568G11.4, DDX19A, A1BG, HNRNPA1P24, RP11-552E4.5, INPP5B, BRD8, MYO18A, CIBAR1,
TICRR, SLC9A7, CHST6, WDR62, JMJD6, HNRNPA1P2, FAM218A, PABPC1L, SPRY4, IGF2BP3, RP11-110J1.2, ZNF674, BSNDP2, MSH5, ELMO2P1, DADB-127H9.10, RP11-267M23.6, OTOA, LARS1, CLCN2, HECW1, RTN4IP1, HEATR1, POLR2J4, ZNF625,
SCAND2P, DFFA, DAMA-236L13.20, RPL23AP70, EIF4G3, RP11-458D21.5, CNOT10, CEP76, RP5-1063M23.3, ZNF496, MAP3K12, CCDC157, RP13-130D24.1, IMPA1P1, DNAJC8, OPRD1, PTPRVP, EEF1DP1, AC004813.1, CROCCP2, RRP12, TUBB3P1, KLHL22, CHKA, KRT18P63,
RPL21P11, AC108925.1, STARD13, RIMKLA, TXNP1, ZNF814, SPATA31C1, TUBB8P8, GIN1, GS1-124K5.12, ANKDD1A, UMAD1, COA7, CARM1LP, AC124312.1, CLUL1, CACNG8, CCDC138, ASRGL1, RTBDN, FAM86DP, PCDHA10, TDP1, RP11-398J16.1, POLH,
LLPH, COG8, STAG3L5P, NUCLEOLINP1, ANO10, RPL3P6, GAD1, SH2D6, SLC2A3P4, RP4-756H11.5, KIAA1586, AC017083.2, TMPRSS11BNL, CHD8, MTMR14, SERP2, ODCP, RP11-162A23.5, TARS2, PCDHA5, ACBD7, PRELID3A, RP1-144F13.4, SPDYE12, BCAT1,
HAUS2, INTS13, CLEC18A, RPL17P2, PDHB, ZNF696, RP11-214N16.2, SUGT1, AC004158.1, PLEKHJ1, LRP6, TBC1D24, HEMK1, LRRC56, PALM2AKAP2, DNAJC19P1, H1-6, TEX10, NAA15, ST3GAL2, FAM161A, ACVR2B, DMRT1, AC022182.2, SDAD1,
RP4-733B9.1, YPEL4, ADAT1, ZNF669, SACS, MTCO3P17, COPS7B, ZNF620, RP11-229P13.2, GPR176, PDE1C, POLL, TTI1, BUB1B, RP11-9J18.1, SV2A, CCDC200, ZNF20, ACOXL, LL22NC03-80A10.6, PCDHGA1, CTB-167G5.6, CTD-2311A18.1, GRAMD1B, STAG3L2

Transcription factor: ZKSCAN5 (zinc finger with KRAB and SCAN domains 5)
